# peptidyl-serine phosphopantetheinylation

Organism: Candida albicans SC5314
Source: Gene Ontology annotations
Aspect: biological process
Evidence codes: IDA direct assay

The phosphopantetheinylation of peptidyl-serine to form peptidyl-O-phosphopantetheine-L-serine.

Genes annotated directly (1):
- LYS5 (holo-): acts upstream of or within, IDA PMID:12892891

Identifier: GO:0018070
Parent terms: is a protein phosphopantetheinylation
